congenital dyserythropoietic anemia type II
Homo sapiens, Rat Genome Database disease ontology annotations

A congenital dyserythropoietic anemia characterized by mild to severe anemia, bi- and multinucleated erythroblasts in bone marrow, jaundice and splenomegaly and may lead to liver iron overload and gallstones that has material basis in homozygous or compound heterozygous mutation in the SEC23B gene on chromosome 20p11.23.

Identifier: DOID:0111401
Synonyms: CDA II; CDAN2; CDA type 2; CDA type II; congenital dyserythropoietic anaemia type 2; congenital dyserythropoietic anaemia type II
Parent terms: is a autosomal recessive disease; is a congenital dyserythropoietic anemia
Evidence codes: IAGP association of genotype and phenotype

Genes annotated directly (1):
- SEC23B (SEC23 homolog B, COPII component): IAGP from ClinVar; IAGP from OMIM; IAGP from ClinVar PMID:16199547; 13 more
